# ptosis

Organism: Saccharomyces cerevisiae S288C
Source: Alliance of Genome Resources disease annotations
Evidence codes: IEA electronic annotation; IMP mutant phenotype; ISS sequence or structural similarity

An eye disease characterized by the drooping or falling of the upper or lower eyelid.

Associated genes (2):
- FKH1 (forkhead family transcription factor FKH1): implicated via orthology, IEA based on FOXC2 (Hsa)
- TUB2 (beta-tubulin): implicated, IMP PMID:29016863; ISS based on TUBB6 (Hsa) PMID:29016863

Further genes annotated to more specific terms (3):
- ACT1 (actin)
- NTE1 (lysophospholipase)
- SAS3 (histone acetyltransferase)

Identifier: DOID:0060260
Synonyms: blepharoptoses; blepharoptosis; drooping eyelid; Eyelid Ptoses; eyelid ptosis
Parent terms: is a eyelid disease
Child terms with annotated genes: Baraitser-Winter syndrome (1); Ohdo syndrome (1); Oliver-McFarlane syndrome (1)
